GO term: adenylylsulfatase activity
Species: Mus musculus
Database: Gene Ontology annotations
Description: Catalysis of the reaction: 5'-adenylyl sulfate + H2O = AMP + 2 H+ + sulfate.
Identifier: GO:0047627
Synonyms: adenylylsulphatase activity
Parent terms: is a hydrolase activity, acting on acid anhydrides, in sulfonyl-containing anhydrides
Aspect: molecular function
Evidence codes: IEA electronic annotation; ISO sequence orthology; ISS sequence or structural similarity

Genes annotated directly (1):
- Fhit (fragile histidine triad gene): enables, IEA; ISS; ISO
